Organism: Homo sapiens
Source: Enrichr library Virus-Host PPI P-HIPSTer 2020
Set type: human proteins that interact, or are predicted to interact, with a virus or viral protein
Resource: http://phipster.org/

Genes (46):
APP, ATM, B2M, BRCA1, BRDT, CD8A, CDK2, CSNK2A1, CTNNB1, DAAM1, DIAPH1, DYNLL1, ELAVL1, ENAH, EP300, EVL, EZR, FASLG, FMNL1, FN1, GRB2, GSK3B, HNRNPA2B1, HSP90AA1, LRRK2,
MSN, NDUFA9, PFAS, RB1, RBL1, RBL2, SFN, SRC, SRPK2, STAT1, STAT3, VARS1, VCAM1, WASF1, YLPM1, YWHAB, YWHAE, YWHAG, YWHAH, YWHAQ, YWHAZ

Gene list: Human papillomavirus type 108 early protein E2 (gene: E2)
